Organism: Homo sapiens
Source: Harmonizome
Statements describing functions of genes distilled from biomedical publications

ABI1, CTTN, NFE2L2 (para)
CLIP1, CSNK2A1, PLK1 (s1318)
DPEP1, DPEP3, FLNA (dipeptidase)
ALG2, DPF2 (requiem)
GSTP1, SULT2B1 (aleurone)
FGF13, FN1, GLDN, LIF, NFASC (ranvier)
COMT, DRD4, FAAH, SLC6A3 (discounting)
CYP2C19, KCNJ2 (pentamidine; A diether compound consisting of pentane-1,5-diol with both hydroxyls bearing 4-amidinophenyl groups. (Chemical Entities of Biological Interest Ontology, CHEBI_45081))
SLC8A2, SLC8A3 (mca2)
CFTR, CRYAB, EPX, LPO, MPO (thiocyanate; A pseudohalide anion obtained by deprotonation of the thiol group of thiocyanic acid. (Chemical Entities of Biological Interest Ontology, CHEBI_18022))
LIG3, MRE11, NBN, RAD50, XRCC1 (mre11human)
ALB, HBA1, HMOX1, SERPINA1, TNF, VEGFA (varices)
BDNF, HAP1, NGF, NTF3, SORT1 (probdnf)
H3C14, KCNJ11, MMP9, RECK (k23)
AIP, BRAF, FOXE1, HRAS, NRAS, RET (nonmedullary)
MIR449C, MYC (mir449c)
GHRL, HFE, MTHFR (preproghrelin)
LMNA, ZNF239 (mok2)
PDZD2, PPCS (ppcs; phosphopantothenoylcysteine synthetase. Biosynthesis of coenzyme A (CoA) from pantothenic acid (vitamin B5) is an essential universal pathway in prokaryotes and eukaryotes. PPCS (EC 6.3.2.5), one of the last enzymes in this pathway, converts phosphopantothenate to phosphopantothenoylcysteine (Daugherty et al., 2002 [PubMed 11923312]).[supplied by OMIM, Mar 2008] (NCBI Entrez Gene Database, 79717))
ITGA1, ITGB3 (phimosis)
APOA5, LPL (hyperchylomicronemia)
CD274, IL17A, IL22 (th22)
ALDH2, ATP1A2 (glyceryl)
MFHAS1, MYC (immunoblastic)
ABCB1, SLCO1A2, SLCO2B1 (aliskiren)
CFL1, PRKD2, PRKD3, SSH1 (slingshot)
ELN, MMP12 (metalloelastase)
CXCR3, EDN1, EDNRA, EDNRB, PRSS8 (natriuresis; Any process that increases the amount of sodium excreted in urine over a unit of time. (Gene Ontology, GO_0035815))
ABCB1, SLCO2B1 (fexofenadine; A piperidine-based anti-histamine compound. (Chemical Entities of Biological Interest Ontology, CHEBI_5050))
ALMS1, GJB2, OAT, RDX, TRMU (neurosensory)

Collection: GeneRIF Biological Term Annotations
